IPRINDOLE
Homo sapiens, Probes & Drugs

Targets (25):
- DRD4 (dopamine receptor D4): biochemical pActivity 5.01
- ADRA2C (adrenoceptor alpha 2C): biochemical pActivity 5.05
- AVPR2 (arginine vasopressin receptor 2): biochemical pActivity 4.49
- SLC6A3 (solute carrier family 6 member 3): biochemical pActivity 5.19
- CHRM3 (cholinergic receptor muscarinic 3): biochemical pActivity 5.12
- ADRA2B (adrenoceptor alpha 2B): biochemical pActivity 5.08
- HTR5A (5-hydroxytryptamine receptor 5A): biochemical pActivity 5.24
- HTR2B (5-hydroxytryptamine receptor 2B): biochemical pActivity 6.39; cellular pActivity 5.58
- HTR1A (5-hydroxytryptamine receptor 1A): biochemical pActivity 5.14; cellular pActivity 4.8
- HTR6 (5-hydroxytryptamine receptor 6): biochemical pActivity 5.49
- ADRA1A (adrenoceptor alpha 1A): biochemical pActivity 5.48; cellular pActivity 4.6
- ADRA2A (adrenoceptor alpha 2A): biochemical pActivity 4.94
- OPRK1 (opioid receptor kappa 1): biochemical pActivity 5.74
- KCNH2 (potassium voltage-gated channel subfamily H member 2): biochemical pActivity 4.75
- CHRM2 (cholinergic receptor muscarinic 2): biochemical pActivity 6.21
- HTR2C (5-hydroxytryptamine receptor 2C): biochemical pActivity 6.41
- SLC6A2 (solute carrier family 6 member 2): biochemical pActivity 5.31
- HRH2 (histamine receptor H2): biochemical pActivity 6.15
- HTR2A (5-hydroxytryptamine receptor 2A): biochemical pActivity 6.01; cellular pActivity 4.85
- HRH1 (histamine receptor H1): biochemical pActivity 6.66; cellular pActivity 6.05
- DRD3 (dopamine receptor D3): biochemical pActivity 5.82
- HRH3 (histamine receptor H3): biochemical pActivity 5.19
- DRD2 (dopamine receptor D2): biochemical pActivity 5.21
- SLC6A4 (solute carrier family 6 member 4): biochemical pActivity 5.79
- CHRM5 (cholinergic receptor muscarinic 5): biochemical pActivity 5.08
